Set: BICR6
Species: Homo sapiens
Database: Harmonizome dataset CCLE Cell Line Gene CNV Profiles
Description: cell line derived from upper_aerodigestive_tract (Cancer Cell Line Encyclopedia)
Set type: cell line
Association: gene-cell line associations by copy number variation of gene across cell lines
Measurement: copy number variation by microarray

High copy number (113):
TMEM72-AS1, VBP1, CATSPERT, VAV2, GAL, TESMIN, SNORA70F, CPT1A, MRPL21, SLC38A11, PPP6R3, SLC9A9, IGHMBP2, MRGPRD, FAM153A, COBLL1, MRGPRF, MIR944, FADD, TPRG1-AS2, TPRG1, TPCN2, ANO1, FGF4, FGF3,
MIR548K, LOC286083, MYEOV, PPFIA1, LMO2, C11orf91, CD59, LTO1, FGF19, CCND1, CLN8, TP63, FBXO3, NAT10, KIAA1549L, MIR4796, GTPBP8, CAPRIN1, CAT, ABTB2, LSAMP, GAP43, MIR4446, SPICE1, SIDT1,
CFAP44-AS1, RMP64, CFAP44, NECTIN3-AS1, NECTIN3, HIPK3, ELF5, PLCXD2, ZBED2, CD96, RETNLB, TRAT1, C3orf52, MIR567, GCSAM, DLGAP2, TAGLN3, TMPRSS7, ABHD10, DRD3, ZNF80, QTRT2, SLC9C1, NAA50, USF3,
PHLDB2, CD200R1L, CD200R1, LINC01205, DPPA4, SLC35A5, ATP6V1A, DZIP3, BTLA, GUCA1C, CD200, BOC, ZDHHC23, CCDC191, MIR568, TIGIT, EHF, MIR3134, MGAT5, CCDC80, LINC00488, C3orf85, DPPA2, ATG3, ZBTB20-AS1,
GRAMD1C, TRIM44, FJX1, MIR1343, APIP, PDHX, CD44, PAMR1, SLC1A2, MORC1, SHANK2-AS1, ADGRL3, ZDHHC21

Low copy number (50):
SCN11A, CAPN5, DIRAS3, CRYBG1, SCN10A, CNTN4-AS2, LOC100288814, CNTN6, CD79B, TRPC2, RAB36, NSD1, ABO, SPOPL, RAB39A, LINC00471, WWC3, SCN5A, ELOVL6, NMUR1, PTGIS, FHOD3, SCML4, CNTN4, KLHL29,
LINC00923, THADA, BLK, CDKN2A, FNDC3B, CNBD1, TNFAIP8, WLS, NTM, GNG12-AS1, MDFI, MDGA2, CT45A1, KIF1A, VCL, CT45A3, CT45A2, CLSTN2, SMARCA2, GMDS, TRAPPC9, GPR137C, HSD17B12, RBMS3, SH3BP4
